# prothoracic leg taste bristle chemosensory neuron

Organism: Drosophila melanogaster
Source: Alliance of Genome Resources curated wild-type expression

Gustatory neuron innervating a prothoracic leg taste bristle. There are between 2 and 4 per bristle (Stocker, 1994).

Genes expressed here (44):
- Ir7c (Ionotropic receptor 7c): (adult stage, in situ reporter) PMID:30315166
- Ir52a (Ionotropic receptor 52a): (adult stage, in situ reporter) PMID:30315166
- Gr64e (Gustatory receptor 64e): (adult stage, in situ reporter) PMID:25702577
- alka (alkaliphile): (adult stage, in situ reporter) PMID:36941450
- Gr64c (Gustatory receptor 64c): (adult stage, in situ reporter) PMID:25702577
- Ir67a (Ionotropic receptor 67a): (adult stage, in situ reporter) PMID:30315166
- Poxn (Pox neuro): (adult stage, in situ reporter) PMID:12421707
- Gr43a (Gustatory receptor 43a): (adult stage, in situ reporter) PMID:25702577
- Gr66a (Gustatory receptor 66a): (adult stage, in situ reporter) PMID:18641642
- Ir52d (Ionotropic receptor 52d): (adult stage, in situ reporter) PMID:30315166
- ppk25 (pickpocket 25): (adult stage, in situ reporter) PMID:22915128
- Ir11a (Ionotropic receptor 11a): (adult stage, in situ reporter) PMID:30315166
- Ir56b (Ionotropic receptor 56b): (adult stage, in situ reporter) PMID:30315166
- ppk23 (pickpocket 23): (adult stage, in situ reporter) PMID:22915128; (adult stage, in situ reporter) PMID:22438833
- pros (prospero): (pupal stage P6, in situ reporter) PMID:10777805
- mtt (mangetout): (adult stage, in situ reporter) PMID:19564899
- Ir47a (Ionotropic receptor 47a): (adult stage, in situ reporter) PMID:30315166
- Ir7a (Ionotropic receptor 7a): (adult stage, in situ reporter) PMID:30315166
- Gr33a (Gustatory receptor 33a): (adult stage, in situ reporter) PMID:19765987
- Gr61a (Gustatory receptor 61a): (adult stage, in situ reporter) PMID:25702577
- fru (fruitless): (adult stage, in situ reporter) PMID:15959468; (adult stage, in situ reporter) PMID:22438833
- Gr22e (Gustatory receptor 22e): (adult stage, in situ reporter) PMID:18641642
- Gyc89Da (Guanylyl cyclase at 89Da): (adult stage, in situ reporter) PMID:21350862
- ppk29 (pickpocket 29): (adult stage, in situ reporter) PMID:22915128
- Ir25a (Ionotropic receptor 25a): (adult stage, in situ reporter) PMID:29231818
- Gr28b (Gustatory receptor 28b): (adult stage, in situ reporter) PMID:18641642
- Ir56d (Ionotropic receptor 56d): (adult stage, in situ reporter) PMID:29231818; (adult stage, in situ reporter) PMID:30315166
- VGlut (Vesicular glutamate transporter): (adult stage, in situ reporter) PMID:27855059
- Ir52c (Ionotropic receptor 52c): (adult stage, in situ reporter) PMID:30315166; (adult stage, immunohistochemistry) PMID:25123314
- Ir52b (Ionotropic receptor 52b): (adult stage, in situ reporter) PMID:30315166
- Gr64f (Gustatory receptor 64f): (adult stage, in situ reporter) PMID:29231818
- Gr32a (Gustatory receptor 32a): (adult stage, in situ reporter) PMID:18641642
- Gr5a (Gustatory receptor 5a): (adult stage, in situ reporter) PMID:25702577
- Gr64a (Gustatory receptor 64a): (adult stage, in situ reporter) PMID:25702577
- Ir20a (Ionotropic receptor 20a): (adult stage, in situ reporter) PMID:30315166
- Gr64b (Gustatory receptor 64b): (adult stage, in situ reporter) PMID:25702577
- Ir56a (Ionotropic receptor 56a): (adult stage, in situ reporter) PMID:30315166
- Ir94e (Ionotropic receptor 94e): (adult stage, in situ reporter) PMID:30315166
- Ir94h (Ionotropic receptor 94h): (adult stage, in situ reporter) PMID:30315166
- Ir76b (Ionotropic receptor 76b): (adult stage, in situ reporter) PMID:30315166; (adult stage, in situ reporter) PMID:29231818
- Gr68a (Gustatory receptor 68a): (adult stage, in situ reporter) PMID:16753571; (adult stage, in situ reporter) PMID:18802468; 1 more
- Ir62a (Ionotropic receptor 62a): (adult stage, in situ reporter) PMID:30315166
- dsx (doublesex): (adult stage, in situ reporter) PMID:27855059
- Ir60c (Ionotropic receptor 60c): (adult stage, in situ reporter) PMID:30315166

Identifier: FBbt:00100136
Parent terms: is a leg taste bristle chemosensory neuron
Child terms with annotated genes: adult gustatory receptor neuron Gr68a (male) (1); prothoracic leg taste bristle ascending tarsal chemosensory neuron (3); prothoracic leg taste bristle segmental tarsal chemosensory neuron (4)
